Gene set: TG(20:5(5Z,8Z,11Z,14Z,17Z)/20:5(5Z,8Z,11Z,14Z,17Z)/22:6(4Z,7Z,10Z,13Z,16Z,19Z))
Species: Homo sapiens
Database: Harmonizome dataset HMDB Metabolites of Enzymes
Link: http://www.hmdb.ca/metabolites/HMDB55791
Set type: metabolite
Association: protein-metabolite associations by manual literature curation
Measurement: association by literature curation

Genes (34):
MOGAT1, LIPG, APOC3, CPT1A, DGAT1, SLC27A1, P4HB, CD36, APOE, PNLIPRP2, APOA5, CPT1B, APOA4, MTTP, LIPA, CES1, PNLIPRP1, PNLIP, APOB, LIPC, PNPLA4, MGLL, PLB1, CPT2, MOGAT2,
LIPF, CEL, CETP, DGAT2, LPL, MOGAT3, APOA1, LIPE, PNPLA3
